Phenotype: Cerebral calcification
Species: Homo sapiens
Database: Human Phenotype Ontology gene annotations
Description: The presence of calcium deposition within the cerebrum.
Identifier: HP:0002514
Synonyms: Abnormal deposits of calcium in the brain
Parent terms: is a Abnormal cerebral morphology; is a Intracranial calcification
Child terms with annotated genes: Basal ganglia calcification (61); Calcification of falx cerebri (7); Bilateral intracerebral calcifications (1); Intracerebral periventricular calcifications (9); Subcortical white matter calcifications (8); Temporal lobe calcification (1)

Genes with this phenotype in their diseases (113):
- ABCC6 (ATP binding cassette subfamily C member 6): Generalized arterial calcification of infancy (ORPHA:51608, very rare); Pseudoxanthoma elasticum (ORPHA:758, occasional)
- ACD (ACD shelterin complex subunit and telomerase recruitment factor): Hoyeraal-Hreidarsson syndrome (ORPHA:3322, occasional); Dyskeratosis congenita (ORPHA:1775, occasional)
- ACP5 (acid phosphatase 5, tartrate resistant): Spondyloenchondrodysplasia with immune dysregulation (OMIM:607944, 9/14); Spondyloenchondrodysplasia (ORPHA:1855, occasional)
- ADAR (adenosine deaminase RNA specific): Aicardi-Goutieres syndrome 6 (OMIM:615010, 14/14); Aicardi-Goutières syndrome (ORPHA:51, frequent)
- AMER1 (APC membrane recruitment protein 1): Osteopathia striata-cranial sclerosis syndrome (ORPHA:2780, occasional)
- AP1S2 (adaptor related protein complex 1 subunit sigma 2): Fried syndrome (ORPHA:85335, very frequent); syndromic X-linked intellectual disability 5 (OMIM:304340, occasional)
- APP (amyloid beta precursor protein): ABeta amyloidosis, Dutch type (ORPHA:100006, frequent)
- ATP7A (ATPase copper transporting alpha): Occipital horn syndrome (ORPHA:198, very frequent)
- BRAF (B-Raf proto-oncogene, serine/threonine kinase): Craniopharyngioma (ORPHA:54595, very frequent)
- CA2 (carbonic anhydrase 2): Osteopetrosis with renal tubular acidosis (ORPHA:2785, frequent); autosomal recessive osteopetrosis 3 (OMIM:259730, 2/2)
- CCM2 (CCM2 scaffold protein): cerebral cavernous malformation 1 (OMIM:116860)
- CLCNKB (chloride voltage-gated channel Kb): Gitelman syndrome (ORPHA:358, very rare)
- COL11A1 (collagen type XI alpha 1 chain): Marshall syndrome (ORPHA:560, frequent)
- COL2A1 (collagen type II alpha 1 chain): Dysspondyloenchondromatosis (ORPHA:85198, occasional)
- COLGALT1 (collagen beta(1-O)galactosyltransferase 1): brain small vessel disease 3 (OMIM:618360, 2/2)
- CPT2 (carnitine palmitoyltransferase 2): Carnitine palmitoyl transferase II deficiency, neonatal form (ORPHA:228308, frequent)
- CSF1R (colony stimulating factor 1 receptor): brain abnormalities, neurodegeneration, and dysosteosclerosis (OMIM:618476, 4/4)
- CTC1 (CST telomere replication complex component 1): cerebroretinal microangiopathy with calcifications and cysts 1 (OMIM:612199, 12/12); Dyskeratosis congenita (ORPHA:1775, occasional)
- CTNNB1 (catenin beta 1): Osteopathia striata-cranial sclerosis syndrome (ORPHA:2780, occasional); Craniopharyngioma (ORPHA:54595, very frequent)
- CTNS (cystinosin, lysosomal cystine transporter): nephropathic cystinosis (OMIM:219800, 9/33)
- CTSC (cathepsin C): Papillon-Lefèvre syndrome (ORPHA:678, frequent)
- DAG1 (dystroglycan 1): muscular dystrophy-dystroglycanopathy (congenital with brain and eye anomalies), type A9 (OMIM:616538)
- DENND5A (DENN domain containing 5A): developmental and epileptic encephalopathy, 49 (OMIM:617281, 1/3)
- DKC1 (dyskerin pseudouridine synthase 1): Hoyeraal-Hreidarsson syndrome (ORPHA:3322, occasional); Dyskeratosis congenita (ORPHA:1775, occasional)
- ECM1 (extracellular matrix protein 1): Lipoid proteinosis (ORPHA:530, occasional)
- ENPP1 (ectonucleotide pyrophosphatase/phosphodiesterase 1): Generalized arterial calcification of infancy (ORPHA:51608, very rare); Pseudoxanthoma elasticum (ORPHA:758, occasional)
- ERCC1 (ERCC excision repair 1, endonuclease non-catalytic subunit): COFS syndrome (ORPHA:1466, very frequent)
- ERCC2 (ERCC excision repair 2, TFIIH core complex helicase subunit): COFS syndrome (ORPHA:1466, very frequent)
- ERCC5 (ERCC excision repair 5, endonuclease): COFS syndrome (ORPHA:1466, very frequent)
- ERCC6 (ERCC excision repair 6, chromatin remodeling factor): COFS syndrome (ORPHA:1466, very frequent)
- ESAM (endothelial cell adhesion molecule): neurodevelopmental disorder with intracranial hemorrhage, seizures, and spasticity (OMIM:620371, 5/5)
- FAM20C (FAM20C golgi associated secretory pathway kinase): lethal osteosclerotic bone dysplasia (OMIM:259775, 3/4)
- FARSB (phenylalanyl-tRNA synthetase subunit beta): Rajab interstitial lung disease with brain calcifications 1 (OMIM:613658, 11/12)
- FGFR1 (fibroblast growth factor receptor 1): Encephalocraniocutaneous lipomatosis (ORPHA:2396, frequent)
- GJA1 (gap junction protein alpha 1): Oculodentodigital dysplasia (ORPHA:2710, frequent)
- GNAQ (G protein subunit alpha q): Familial multiple nevi flammei (ORPHA:624, occasional); Sturge-Weber syndrome (ORPHA:3205, occasional)
- GNAS (GNAS complex locus): Pseudohypoparathyroidism type 1A (ORPHA:79443, occasional); Pseudohypoparathyroidism type 1C (ORPHA:79444, occasional)
- HLA-DQA1 (major histocompatibility complex, class II, DQ alpha 1): celiac disease (OMIM:212750, 20/20)
- HLA-DQB1 (major histocompatibility complex, class II, DQ beta 1): celiac disease (OMIM:212750, 20/20)
- HRAS (HRas proto-oncogene, GTPase): Linear nevus sebaceus syndrome (ORPHA:2612, occasional)
- IFIH1 (interferon induced with helicase C domain 1): Aicardi-Goutières syndrome (ORPHA:51, frequent)
- IFNG (interferon gamma): tuberous sclerosis 2 (OMIM:613254)
- IRF8 (interferon regulatory factor 8): immunodeficiency 32B (OMIM:226990, 1/1)
- KARS1 (lysyl-tRNA synthetase 1): leukoencephalopathy, progressive, infantile-onset, with or without deafness (OMIM:619147, 8/8)
- KATNB1 (katanin regulatory subunit B1): Lissencephaly syndrome, Norman-Roberts type (ORPHA:89844, occasional)
- KL (klotho): tumoral calcinosis, hyperphosphatemic, familial, 3 (OMIM:617994, 1/1)
- KRAS (KRas proto-oncogene, GTPase): Linear nevus sebaceus syndrome (ORPHA:2612, occasional); Encephalocraniocutaneous lipomatosis (ORPHA:2396, frequent)
- KRIT1 (KRIT1 ankyrin repeat containing): cerebral cavernous malformation 1 (OMIM:116860)
- LSM11 (LSM11, U7 small nuclear RNA associated): Aicardi-Goutières syndrome (ORPHA:51, frequent)
- MGP (matrix Gla protein): Keutel syndrome (OMIM:245150)
- MYMK (myomaker, myoblast fusion factor): Carey-Fineman-Ziter syndrome (ORPHA:1358, occasional)
- MYMX (myomixer, myoblast fusion factor): Carey-Fineman-Ziter syndrome (ORPHA:1358, occasional)
- MYO5A (myosin VA): Griscelli syndrome type 1 (ORPHA:79476, occasional)
- NDE1 (nudE neurodevelopment protein 1): Lissencephaly syndrome, Norman-Roberts type (ORPHA:89844, occasional)
- NHP2 (NHP2 ribonucleoprotein): dyskeratosis congenita, autosomal recessive 2 (OMIM:613987, 1/2); Dyskeratosis congenita (ORPHA:1775, occasional)
- NOP10 (NOP10 ribonucleoprotein): Dyskeratosis congenita (ORPHA:1775, occasional)
- NPM1 (nucleophosmin 1): Dyskeratosis congenita (ORPHA:1775, occasional)
- NRAS (NRAS proto-oncogene, GTPase): Linear nevus sebaceus syndrome (ORPHA:2612, occasional)
- NSMCE3 (NSE3 component of SMC5/6 complex): lung disease, immunodeficiency, and chromosome breakage syndrome; (OMIM:617241, 2/2)
- OCLN (occludin): Pseudo-TORCH syndrome type 1 (ORPHA:1229, very frequent); pseudo-TORCH syndrome 1 (OMIM:251290)
- ODC1 (ornithine decarboxylase 1): neurodevelopmental disorder with alopecia and brain abnormalities (OMIM:619075, 1/4)
- PAH (phenylalanine hydroxylase): phenylketonuria (OMIM:261600)
- PARN (poly(A)-specific ribonuclease): Hoyeraal-Hreidarsson syndrome (ORPHA:3322, occasional); Dyskeratosis congenita (ORPHA:1775, occasional)
- PDCD10 (programmed cell death 10): cerebral cavernous malformation 1 (OMIM:116860)
- PDGFB (platelet derived growth factor subunit B): basal ganglia calcification, idiopathic, 5 (OMIM:615483, 12/31)
- PEX1 (peroxisomal biogenesis factor 1): Deafness-enamel hypoplasia-nail defects syndrome (ORPHA:3220, occasional)
- PEX6 (peroxisomal biogenesis factor 6): Deafness-enamel hypoplasia-nail defects syndrome (ORPHA:3220, occasional)
- POT1 (protection of telomeres 1): cerebroretinal microangiopathy with calcifications and cysts 3 (OMIM:620368, 2/2)
- PPFIBP1 (PPFIB scaffold protein 1): neurodevelopmental disorder with seizures, microcephaly, and brain abnormalities (OMIM:620024, 9/9)
- PTCH1 (patched 1): Gorlin syndrome (ORPHA:377, very frequent)
- PTCH2 (patched 2): Gorlin syndrome (ORPHA:377, very frequent)
- PTH (parathyroid hormone): hypoparathyroidism, familial isolated 1 (OMIM:146200)
- QDPR (quinoid dihydropteridine reductase): dihydropteridine reductase deficiency (OMIM:261630)
- RELN (reelin): Lissencephaly syndrome, Norman-Roberts type (ORPHA:89844, occasional)
- RNASEH2A (ribonuclease H2 subunit A): Aicardi-Goutieres syndrome 4 (OMIM:610333); Aicardi-Goutières syndrome (ORPHA:51, frequent)
- RNASEH2B (ribonuclease H2 subunit B): Aicardi-Goutières syndrome (ORPHA:51, frequent)
- RNASEH2C (ribonuclease H2 subunit C): Aicardi-Goutieres syndrome 3 (OMIM:610329); Aicardi-Goutières syndrome (ORPHA:51, frequent)
- RNASET2 (ribonuclease T2): cystic leukoencephalopathy without megalencephaly (OMIM:612951, occasional)
- RNU7-1 (RNA, U7 small nuclear 1): Aicardi-Goutieres syndrome 9 (OMIM:619487, 5/16); Aicardi-Goutières syndrome (ORPHA:51, frequent)
- RRP12 (ribosomal RNA processing 12 homolog): Idiopathic Basal Ganglia Calcification 11 (OMIM:621452, 1/1)
- RTEL1 (regulator of telomere elongation helicase 1): Hoyeraal-Hreidarsson syndrome (ORPHA:3322, occasional); Dyskeratosis congenita (ORPHA:1775, occasional)
- SAMHD1 (SAM and HD domain containing deoxynucleoside triphosphate triphosphohydrolase 1): Aicardi-Goutières syndrome (ORPHA:51, frequent)
- SC5D (sterol-C5-desaturase): Lathosterolosis (ORPHA:46059, frequent)
- SLC12A3 (solute carrier family 12 member 3): Gitelman syndrome (ORPHA:358, very rare)
- SLC19A1 (solute carrier family 19 member 1): immunodeficiency 114 (OMIM:620603, 1/2)
- SLC26A2 (solute carrier family 26 member 2): Diastrophic dysplasia (ORPHA:628, occasional)
- SLC29A3 (solute carrier family 29 member 3): Dysosteosclerosis (ORPHA:1782, very frequent)
- SLC46A1 (solute carrier family 46 member 1): Hereditary folate malabsorption (ORPHA:90045, occasional)
- SLC4A4 (solute carrier family 4 member 4): autosomal recessive proximal renal tubular acidosis (OMIM:604278, 1/1)
- SMARCB1 (SWI/SNF related BAF chromatin remodeling complex subunit B1): Atypical teratoid rhabdoid tumor (ORPHA:99966, occasional)
- SNORD118 (small nucleolar RNA, C/D box 118): leukoencephalopathy with calcifications and cysts (OMIM:614561); Leukoencephalopathy with calcifications and cysts (ORPHA:542310, very frequent)
- SNRPB (small nuclear ribonucleoprotein polypeptides B and B1): Cerebrocostomandibular syndrome (ORPHA:1393, occasional)
- STAT2 (signal transducer and activator of transcription 2): pseudo-TORCH syndrome 3 (OMIM:618886, 3/3)
- SUCLA2 (succinate-CoA ligase ADP-forming subunit beta): Mitochondrial DNA depletion syndrome, encephalomyopathic form with methylmalonic aciduria (ORPHA:1933, very frequent)
- SUFU (SUFU negative regulator of hedgehog signaling): Gorlin syndrome (ORPHA:377, very frequent)
- TCIRG1 (T cell immune regulator 1, ATPase H+ transporting V0 subunit a3): Dysosteosclerosis (ORPHA:1782, very frequent)
- TERC (telomerase RNA component): Hoyeraal-Hreidarsson syndrome (ORPHA:3322, occasional); Dyskeratosis congenita (ORPHA:1775, occasional)
- TERT (telomerase reverse transcriptase): Hoyeraal-Hreidarsson syndrome (ORPHA:3322, occasional); Dyskeratosis congenita (ORPHA:1775, occasional)
- TINF2 (TERF1 interacting nuclear factor 2): Revesz syndrome (OMIM:268130); dyskeratosis congenita, autosomal dominant 3 (OMIM:613990); Hoyeraal-Hreidarsson syndrome (ORPHA:3322, occasional); 1 more
- TNFRSF11A (TNF receptor superfamily member 11a): Dysosteosclerosis (ORPHA:1782, very frequent)
- TREM2 (triggering receptor expressed on myeloid cells 2): Nasu-Hakola disease (ORPHA:2770, frequent)
- TREX1 (three prime repair exonuclease 1): Retinal vasculopathy with cerebral leukoencephalopathy and systemic manifestations (ORPHA:247691, occasional); Aicardi-Goutières syndrome (ORPHA:51, frequent)
- TSC1 (TSC complex subunit 1): tuberous sclerosis 1 (OMIM:191100)
- TSC2 (TSC complex subunit 2): tuberous sclerosis 2 (OMIM:613254)
- TYMS (thymidylate synthetase): Dyskeratosis congenita (ORPHA:1775, occasional)
- TYROBP (transmembrane immune signaling adaptor TYROBP): Nasu-Hakola disease (ORPHA:2770, frequent)
- USB1 (U6 snRNA biogenesis phosphodiesterase 1): Dyskeratosis congenita (ORPHA:1775, occasional)
- USP18 (ubiquitin specific peptidase 18): pseudo-TORCH syndrome 2 (OMIM:617397, 1/5)
- VPS33A (VPS33A core subunit of CORVET and HOPS complexes): mucopolysaccharidosis-plus syndrome (OMIM:617303); Mucopolysaccharidosis-like syndrome with congenital heart defects and hematopoietic disorders (ORPHA:505248, occasional)
- WRAP53 (WD repeat containing antisense to TP53): Dyskeratosis congenita (ORPHA:1775, occasional)
- WWOX (WW domain containing oxidoreductase): developmental and epileptic encephalopathy, 28 (OMIM:616211, 1/1)
- ZBTB20 (zinc finger and BTB domain containing 20): Primrose syndrome (OMIM:259050, 4/14)
- ZNFX1 (zinc finger NFX1-type containing 1): immunodeficiency 91 and hyperinflammation (OMIM:619644, 3/15)

Genes in whose patients this phenotype was looked for and not seen (1):
- NOTCH3 (notch receptor 3): autosomal recessive cerebral arteriopathy with subcortical infarcts and leukoencephalopathy 1 (OMIM:621295, 0/1)

Further genes annotated to more specific terms (45):
MT-CO2, RBBP8, MT-TL1, MT-ND4, MT-CO3, PPIB, SLC25A46, MT-TF, DNM1L, DDR2, NAA60, MT-TW, PSMG2, ZSWIM6, XPR1, GATA3, MT-ND1, ERCC4, SLC20A2, JAM2, CYP2U1, PDGFRB, MT-TS2, ISG15, MT-CO1,
CASR, MT-TH, LRRC7, GINS3, MT-TQ, MT-ND6, ERCC3, EXOSC2, ACVR1, SLC2A1, OPA1, MT-TS1, PSMB9, MT-ND5, ERCC8, CMPK2, FAM111A, GNA11, PSMB8, MYORG
